RPL17-C18orf32
Homo sapiens, miEAA, NPInter mature

microRNAs (3):
hsa-miR-133b, hsa-miR-93-3p, hsa-miR-133a-3p
